# Human rhinovirus B3 1D (VP1)

Organism: Homo sapiens
Source: Enrichr library Virus-Host PPI P-HIPSTer 2020
Set type: human proteins that interact, or are predicted to interact, with a virus or viral protein
Resource: http://phipster.org/

Genes (28):
- CSNK2A1 (casein kinase 2 alpha 1)
- CD101 (CD101 molecule)
- VCAM1 (vascular cell adhesion molecule 1)
- STAT3 (signal transducer and activator of transcription 3)
- HAPLN1 (hyaluronan and proteoglycan link protein 1)
- YWHAE (tyrosine 3-monooxygenase/tryptophan 5-monooxygenase activation protein epsilon)
- YWHAB (tyrosine 3-monooxygenase/tryptophan 5-monooxygenase activation protein beta)
- CD8A (CD8 subunit alpha)
- YWHAZ (tyrosine 3-monooxygenase/tryptophan 5-monooxygenase activation protein zeta)
- YWHAQ (tyrosine 3-monooxygenase/tryptophan 5-monooxygenase activation protein theta)
- ICAM1 (intercellular adhesion molecule 1)
- SFN (stratifin)
- SRC (SRC proto-oncogene, non-receptor tyrosine kinase)
- YWHAH (tyrosine 3-monooxygenase/tryptophan 5-monooxygenase activation protein eta)
- FN1 (fibronectin 1)
- SUMO1 (small ubiquitin like modifier 1)
- GRB2 (growth factor receptor bound protein 2)
- YWHAG (tyrosine 3-monooxygenase/tryptophan 5-monooxygenase activation protein gamma)
- CD8B (CD8 subunit beta)
- NPM1 (nucleophosmin 1)
- CD4 (CD4 molecule)
- SCN2B (sodium voltage-gated channel beta subunit 2)
- ICOS (inducible T cell costimulator)
- CTLA4 (cytotoxic T-lymphocyte associated protein 4)
- ATM (ATM serine/threonine kinase)
- BRCA1 (BRCA1 DNA repair associated)
- VSTM2B (V-set and transmembrane domain containing 2B)
- STAT1 (signal transducer and activator of transcription 1)
